Relations of Homo sapiens RALY in MSigDB transcription factor motif sets, through Pathway Commons

RALY has its expression controlled by CEBPA; FOXM1; HNF4A; MAZ; MEF2A; MYB; NF1; PITX2; SP1; SPI1; TFDP1; ZIC1.